GO term: oligopeptide binding
Species: Escherichia coli K-12
Database: Gene Ontology annotations
Description: Binding to an oligopeptide.
Identifier: GO:1900750
Synonyms: oligopeptides binding
Parent terms: is a binding
Child terms with annotated genes: glutathione binding (2)
Aspect: molecular function
Evidence codes: IDA direct assay; IPI physical interaction

Genes annotated directly (2):
- mppA (murein tripeptide ABC transporter periplasmic binding protein): enables, IPI with L-alanyl-gamma-D-glutamyl-meso-diaminopimelate(1-) PMID:21705338
- oppA (oligopeptide ABC transporter periplasmic binding protein): enables, IDA PMID:21983341; IDA PMID:3536860

Further genes annotated to more specific terms (2):
grxC, gstB
